Organism: Homo sapiens
Source: miEAA, NPInter precursor

microRNAs (1):
- hsa-mir-216b

microRNA set: CTD-2033A16.1
